# combined immunodeficiency

Organism: Homo sapiens
Source: Rat Genome Database disease ontology annotations
Evidence codes: IAGP association of genotype and phenotype; ISS sequence or structural similarity

A primary immunodeficiency disease that involves multiple components of the immune system.

Genes annotated directly (15):
- MYOC (myocilin): IAGP from ClinVar PMID:10545602
- ARPC1B (actin related protein 2/3 complex subunit 1B): IAGP from ClinVar PMID:25741868
- TFRC (transferrin receptor): IAGP from ClinVar PMID:25741868
- MAN2B2 (mannosidase alpha class 2B member 2): IAGP from ClinVar
- ZAP70 (zeta chain of T cell receptor associated protein kinase 70): IAGP from ClinVar PMID:25741868
- LRBA (LPS responsive beige-like anchor protein): IAGP from ClinVar PMID:25741868
- RIPK1 (receptor interacting serine/threonine kinase 1): IAGP from ClinVar PMID:25741868
- CARMIL2 (capping protein regulator and myosin 1 linker 2): IAGP from ClinVar PMID:25741868
- PLAA (phospholipase A2 activating protein): IAGP from ClinVar PMID:16199547
- IL2RG (interleukin 2 receptor subunit gamma): IAGP from ClinVar PMID:25741868
- ICOSLG (inducible T cell costimulator ligand): IAGP from ClinVar PMID:25741868
- COPG1 (coat protein complex I subunit gamma 1): ISS from MouseDO
- STAT1 (signal transducer and activator of transcription 1): IAGP from ClinVar PMID:25741868
- DOCK8 (dedicator of cytokinesis 8): IAGP from ClinVar PMID:25741868
- AP3B1 (adaptor related protein complex 3 subunit beta 1): IAGP from ClinVar PMID:25741868

Further genes annotated to more specific terms (94):
LCK, LOC126861898, IL7, NCKAP1, PGM3, LIG4, CD40, CD3E, FASLG, ARID1B, STIM1, TAP1, IRF8, RELB, TLR8, JAK3, CORO1A, RFX5, IVNS1ABP, VDAC2, FOXN1, POLD1, TAPBP, TMCO1, CTNNBL1,
AK2, MAGT1, MSN, RASGRP2, CHD7, ADA, NHEJ1, CD3D, CARD11, RFXAP, CD40LG, ACVRL1, PNP, RFXANK, BCL11B, PIBF1, RAG2, IL2RA, ITGB2, PIK3R1, FERMT3, KIF7, PIK3CD, TXNDC15, RASGRP1,
PSMB10, TNFRSF4, CIITA, CD44, IL2, IL7R, PRKDC, RAC2, TAP2, EXTL3, DOCK2, MYH7, IL21R, MAP3K14, BCL10, HYOU1, NAA10, CD247, CTPS1, NBN, RBPJ, EPO, ORAI1, CD3G, DCLRE1C,
BACH2, RAG1, CLCN5, IKBKG, INPP5D, NCKAP1L, PTPRC, GINS1, IKBKB, KDM2B, RHOH, ALDH4A1, MALT1, RSPH9, STK4, SALL4, MTHFD1, ACP5, POLD3

Identifier: DOID:0111962
Parent terms: is a primary immunodeficiency disease
Child terms with annotated genes: immunodeficiency 130 with HPV-related verrucosis (1); combined immunodeficiency and megaloblastic anemia with or without hyperhomocysteinemia (1); B cell and dendritic cell deficiency (1); T cell, B cell, and NK cell deficiency (5); monocyte, dendritic cell, and NK cell deficiency (1); immunodeficiency 41 (2); immunodeficiency 12 (1); immunodeficiency 55 (1); immunodeficiency 50 (1); immunodeficiency 33 (1); immunodeficiency 71 (1); immunodeficiency 72 (2); immunodeficiency 73b with defective neutrophil chemotaxis and lymphopenia (1); immunodeficiency 73c with defective neutrophil chemotaxis and hypogammaglobulinemia (1); immunodeficiency 73a with defective neutrophil chemotaxis and leukocytosis (1); combined cellular and humoral immune defects with granulomas (4); severe combined immunodeficiency (63); combined T cell and B cell immunodeficiency (28); Combined Immunodeficiency with Autoimmunity and Spondylometaphyseal Dysplasia (1)
